Organism: Homo sapiens
Source: Harmonizome dataset TargetScan Predicted Conserved microRNA Targets
Set type: microRNA
Association: target gene-microRNA associations predicted using conserved miRNA seed sequences
Measurement: association by computational motif search

Genes (150):
SASH1, LRAT, PTPRM, RUNX2, FRMPD4, CCL20, TOP2A, NAPA, COA3, RPS29, PML, NLK, PKP2, UBE2D3, BTBD1, C1QTNF5, CCDC6, MFRP, IGFBP4, MAGEA5P, NSD3, FAM131B, LOC100533997, TRIM65, SRP72,
PLAGL2, TIAL1, BMERB1, PREB, ASIC2, IQSEC2, SIDT2, PCDH1, KCNJ5, CTXN2, CCDC88B, NAA15, DEPP1, MATCAP1, ATF7, APH1A, GAB3, SCUBE3, TMBIM1, CDK12, HCAR1, FAM120C, PCYT1B, CORO1C, UBE2J1,
PROX1, ZFYVE26, DNAJB12, DCAF5, SLC11A2, BRSK1, ACTR1A, HACL2, SGSM1, BAG4, CCSER2, PPP3CA, PHF24, DCAF7, FNIP1, MLX, SEPTIN9, DELE1, ESPN, SLC35E3, ERLIN1, JOSD1, DLG4, SKI, ZDHHC20,
CABP7, MYO18A, HS6ST3, MBD2, REEP3, COPS2, PIK3R1, SCN2B, GPR180, AMIGO1, SPTY2D1, BCL2L1, ARFGEF3, HPCAL4, AKAP6, HM13, AFF3, AMMECR1L, EDNRB, TUBB, CTNND1, YLPM1, CREB3L1, EXD2, GNAI2,
TP53INP2, RTKN2, STX2, TSHZ3, BACE1, COXFA4L2, MEGF8, MRPS25, RASAL2, MCHR1, RNASE13, ZNF148, MNT, KMT2D, LONRF2, LRP6, PPFIA3, KCTD11, CCDC140, PARP16, CMTM4, NALF2, ZBTB40, FZD4, FMNL3,
TRAF4, HES7, DCP1A, ZNF385A, ZSCAN22, TMUB2, GABBR2, HNRNPU, ATP6V1C2, ITCH, MED29, PRDM16, METTL8, TET3, MCTP2, UCHL5, KLHL3, RRP15, PEAK1, ARHGAP26, AAK1, SLC22A3, FOXP4, SLC48A1, CALN1

Gene set: hsa-miR-635
microRNA 635. microRNAs (miRNAs) are short (20-24 nt) non-coding RNAs that are involved in post-transcriptional regulation of gene expression in multicellular organisms by affecting both the stability and translation of mRNAs. miRNAs are transcribed by RNA polymerase II as part of capped and polyadenylated primary transcripts (pri-miRNAs) that can be either protein-coding or non-coding. The primary transcript is cleaved by the Drosha ribonuclease III enzyme to produce an approximately 70-nt stem-loop precursor miRNA (pre-miRNA), which is further cleaved by the cytoplasmic Dicer ribonuclease to generate the mature miRNA and antisense miRNA star (miRNA*) products. The mature miRNA is incorporated into a RNA-induced silencing complex (RISC), which recognizes target mRNAs through imperfect base pairing with the miRNA and most commonly results in translational inhibition or destabilization of the target mRNA. The RefSeq represents the predicted microRNA stem-loop. [provided by RefSeq, Sep 2009] (NCBI Entrez Gene Database, 693220)
Link: http://www.targetscan.org/cgi-bin/targetscan/vert_70/targetscan.cgi?mirg=hsa-miR-635
